# TG(15:0/20:5(5Z,8Z,11Z,14Z,17Z)/24:1(15Z))

Organism: Homo sapiens
Source: Harmonizome dataset HMDB Metabolites of Enzymes
Set type: metabolite
Association: protein-metabolite associations by manual literature curation
Measurement: association by literature curation

Genes (34):
- APOA1 (apolipoprotein A1)
- APOA4 (apolipoprotein A4)
- APOA5 (apolipoprotein A5)
- APOB (apolipoprotein B)
- APOC3 (apolipoprotein C3)
- APOE (apolipoprotein E)
- CD36 (CD36 molecule (CD36 blood group))
- CEL (carboxyl ester lipase)
- CES1 (carboxylesterase 1)
- CETP (cholesteryl ester transfer protein)
- CPT1A (carnitine palmitoyltransferase 1A)
- CPT1B (carnitine palmitoyltransferase 1B)
- CPT2 (carnitine palmitoyltransferase 2)
- DGAT1 (diacylglycerol O-acyltransferase 1)
- DGAT2 (diacylglycerol O-acyltransferase 2)
- LIPA (lipase A, lysosomal acid type)
- LIPC (lipase C, hepatic type)
- LIPE (lipase E, hormone sensitive type)
- LIPF (lipase F, gastric type)
- LIPG (lipase G, endothelial type)
- LPL (lipoprotein lipase)
- MGLL (monoglyceride lipase)
- MOGAT1 (monoacylglycerol O-acyltransferase 1)
- MOGAT2 (monoacylglycerol O-acyltransferase 2)
- MOGAT3 (monoacylglycerol O-acyltransferase 3)
- MTTP (microsomal triglyceride transfer protein)
- P4HB (prolyl 4-hydroxylase subunit beta)
- PLB1 (phospholipase B1)
- PNLIP (pancreatic lipase)
- PNLIPRP1 (pancreatic lipase related protein 1)
- PNLIPRP2 (pancreatic lipase related protein 2 (gene/pseudogene))
- PNPLA3 (patatin like domain 3, 1-acylglycerol-3-phosphate O-acyltransferase)
- PNPLA4 (patatin like domain 4, phospholipase and triacylglycerol lipase)
- SLC27A1 (solute carrier family 27 member 1)

Link: http://www.hmdb.ca/metabolites/HMDB43727
